# cystic fibrosis

Organism: Saccharomyces cerevisiae S288C
Source: Alliance of Genome Resources disease annotations
Evidence codes: IEA electronic annotation; IMP mutant phenotype; ISS sequence or structural similarity

A syndrome that is characterized by the buildup of thick, sticky mucus that can damage many organs.

Associated genes (13):
- HMX1 (Hmx1p): marker via orthology, IEA based on HMOX1 (Hsa)
- SSA3 (Hsp70 family ATPase SSA3): implicated via orthology, IEA based on HSPA1A (Hsa)
- SSA2 (Hsp70 family chaperone SSA2): implicated via orthology, IEA based on HSPA1A (Hsa)
- YPR003C (uncharacterized protein): implicated via orthology, IEA based on SLC26A9 (Hsa)
- HSP60 (chaperone ATPase HSP60): marker via orthology, IEA based on HSPD1 (Hsa)
- SSA1 (Hsp70 family ATPase SSA1): implicated via orthology, IEA based on HSPA1A (Hsa)
- STE6 (ATP-binding cassette a-factor transporter STE6): implicated, IMP PMID:7517933; ISS based on CFTR (Hsa) PMID:7517933
- GTT2 (glutathione transferase GTT2): implicated via orthology, IEA based on GSTT1 (Hsa)
- SSA4 (Hsp70 family chaperone SSA4): implicated via orthology, IEA based on HSPA1A (Hsa)
- GSH1 (glutamate--cysteine ligase): implicated via orthology, IEA based on GCLC (Hsa)
- CTS2 (putative chitinase): implicated via orthology, IEA based on CHIT1 (Hsa)
- YOR1 (ATP-binding cassette transporter YOR1): implicated, IMP PMID:24876383; IMP PMID:29053845; ISS based on CFTR (Hsa) PMID:24876383; 1 more
- MNL1 (alpha-1,2-mannosidase MNL1): implicated, ISS based on EDEM1 (Hsa) PMID:15215312

Identifier: DOID:1485
Synonyms: CF; CFM1; cystic fibrosis of pancreas; fibrocystic disease of pancreas; mucoviscidosis; pancreas fibrocystic disease
Parent terms: is a autosomal recessive disease; is a syndrome; is a pancreas disease; is a intestinal obstruction; is a lung disease; is a Infant, Newborn, Diseases
